Organism: Homo sapiens
Source: Enrichr library PFOCR Pathways 2023
Set type: genes read from a pathway figure of a published paper
Resource: https://pfocr.wikipathways.org/

Genes (9):
AR, EGFR, EZH2, KRAS, MYC, NKX2-1, RB1, SOX2, TP53

Gene set: PMC7397755 F1
Study: PMC7397755
